# mucus secretion

Organism: Homo sapiens
Source: Harmonizome dataset GO Biological Process Annotations 2015
Set type: biological process

The regulated release of mucus by the mucosa. Mucus is a viscous slimy secretion consisting of mucins and various inorganic salts dissolved in water, with suspended epithelial cells and leukocytes. The mucosa, or mucous membrane, is the membrane covered with epithelium that lines the tubular organs of the body. Mucins are carbohydrate-rich glycoproteins that have a lubricating and protective function. (Gene Ontology, GO_0070254)

Genes (4):
- VAMP2 (vesicle associated membrane protein 2)
- VAMP8 (vesicle associated membrane protein 8)
- AGR2 (anterior gradient 2, protein disulphide isomerase family member)
- VAMP3 (vesicle associated membrane protein 3)

Link: http://amigo.geneontology.org/amigo/term/GO:0070254
